negative regulation of peptide hormone secretion
Drosophila melanogaster, Gene Ontology annotations

Any process that decreases the rate, frequency, or extent of the regulated release of a peptide hormone from secretory granules.

Identifier: GO:0090278
Parent terms: is a negative regulation of peptide secretion; is a negative regulation of hormone secretion; is a regulation of peptide hormone secretion
Regulates: negatively regulates peptide hormone secretion
Child terms with annotated genes: negative regulation of insulin secretion (1); negative regulation of corticotropin secretion (1)
Aspect: biological process
Evidence codes: IMP mutant phenotype

Genes annotated directly (5):
- Akt (Akt kinase): involved in, IMP PMID:25101872
- Cph (Chronophage): involved in, IMP PMID:25101872
- InR (Insulin-like receptor): involved in, IMP PMID:25101872
- Lst (Limostatin): involved in, IMP PMID:25651184
- PK1-R (Pyrokinin 1 receptor): involved in, IMP PMID:25651184

Further genes annotated to more specific terms (2):
- CG15537 (uncharacterized protein)
- GABA-B-R2 (metabotropic GABA-B receptor subtype 2)
